Kinase: EPHA8 (EPH receptor A8)
Species: Homo sapiens
Database: KEA3, STRING.bind library
Content: physical partners from STRING

Interacting proteins (26):
- EFNA3 (ephrin A3)
- GRAP2 (GRB2 related adaptor protein 2)
- RINL (Ras and Rab interactor like)
- ANKS1A (ankyrin repeat and sterile alpha motif domain containing 1A)
- SGK3 (serum/glucocorticoid regulated kinase family member 3)
- EFNB1 (ephrin B1)
- GRAPL (GRB2 related adaptor protein like)
- PATJ (PATJ crumbs cell polarity complex component)
- GRB2 (growth factor receptor bound protein 2)
- EFNB2 (ephrin B2)
- A1BG-AS1 (A1BG antisense RNA 1)
- CASK (calcium/calmodulin dependent serine protein kinase)
- PDZD2 (PDZ domain containing 2)
- EFNB3 (ephrin B3)
- GRID2IP (Grid2 interacting protein)
- EFNA5 (ephrin A5)
- EFNA4 (ephrin A4)
- IGDCC3 (immunoglobulin superfamily DCC subclass member 3)
- LNX1 (ligand of numb-protein X 1)
- GRAP (GRB2 related adaptor protein)
- EFNA1 (ephrin A1)
- MAGI3 (membrane associated guanylate kinase, WW and PDZ domain containing 3)
- DLG5 (discs large MAGUK scaffold protein 5)
- EFNA2 (ephrin A2)
- BIRC6 (baculoviral IAP repeat containing 6)
- ADAM10 (ADAM metallopeptidase domain 10)
